microRNA set: Estrogen Receptor Pathway
Species: Homo sapiens
Database: miEAA, miRPathDB WikiPathways mature

microRNAs (29):
- hsa-miR-125a-5p
- hsa-miR-141-3p
- hsa-miR-145-5p
- hsa-miR-155-5p
- hsa-miR-19a-3p
- hsa-miR-200a-3p
- hsa-miR-200b-3p
- hsa-miR-200c-3p
- hsa-miR-21-3p
- hsa-miR-21-5p
- hsa-miR-216b-5p
- hsa-miR-22-3p
- hsa-miR-223-3p
- hsa-miR-27a-3p
- hsa-miR-27b-3p
- hsa-miR-29b-3p
- hsa-miR-29c-3p
- hsa-miR-330-3p
- hsa-miR-33a-5p
- hsa-miR-429
- hsa-miR-4328
- hsa-miR-4480
- hsa-miR-4720-3p
- hsa-miR-4804-3p
- hsa-miR-627-3p
- hsa-miR-655-3p
- hsa-miR-7855-5p
- hsa-miR-8084
- hsa-miR-874-3p
